TG(16:0/22:5(7Z,10Z,13Z,16Z,19Z)/20:2n6)
Homo sapiens, Harmonizome dataset HMDB Metabolites of Enzymes

Link: http://www.hmdb.ca/metabolites/HMDB44600
Set type: metabolite
Association: protein-metabolite associations by manual literature curation
Measurement: association by literature curation

Genes (34):
APOA1, APOA4, APOA5, APOB, APOC3, APOE, CD36, CEL, CES1, CETP, CPT1A, CPT1B, CPT2, DGAT1, DGAT2, LIPA, LIPC, LIPE, LIPF, LIPG, LPL, MGLL, MOGAT1, MOGAT2, MOGAT3,
MTTP, P4HB, PLB1, PNLIP, PNLIPRP1, PNLIPRP2, PNPLA3, PNPLA4, SLC27A1
